Organism: Homo sapiens
Source: Harmonizome dataset DISEASES Text-mining Gene-Disease Association Evidence Scores
Set type: disease
Association: gene-disease associations from automated text-mining of biomedical literature
Measurement: association by text-mining

Genes (11):
- ANGPTL6 (angiopoietin like 6)
- NALF2 (NALCN channel auxiliary factor 2)
- SLC11A1 (solute carrier family 11 member 1)
- RBPJ (recombination signal binding protein for immunoglobulin kappa J region)
- WDFY2 (WD repeat and FYVE domain containing 2)
- APC (APC regulator of Wnt signaling pathway)
- CD163 (CD163 molecule)
- IL17A (interleukin 17A)
- TLR4 (toll like receptor 4)
- IL4 (interleukin 4)
- CD68 (CD68 molecule)

Gene list: enterobiasis
A parasitic helminthiasis infectious disease that involves infection of the anus by the pinworm Enterobius vermicularis. The major symptom is perianal itching. Infected people experience perianal pruritus and excoriations from scratching. (Human Disease Ontology, DOID_7457)
